Organism: Homo sapiens
Source: Alliance of Genome Resources disease annotations
Evidence codes: IAGP association of genotype and phenotype

Associated genes (1):
- PSTPIP1 (proline-serine-threonine phosphatase interacting protein 1): implicated, IAGP

Disease: PAPA syndrome
A syndrome that is characterized by pyoderma gangrenosum, pyogenic arthritis, acne and suppurative hidradenitis and heterozygous mutation in the PSTPIP1 gene on chromosome 15q24.
Identifier: DOID:0080519
Synonyms: familial recurrent arthritis; FRA; PAPAS; PYOGENIC ARTHRITIS-PYODERMA GANGRENOSUM-ACNE SYNDROME; pyogenic arthritis, pyoderma gangrenosum, and acne; pyogenic arthritis, pyoderma gangrenosum, and severe cystic acne
Parent terms: is a autosomal dominant disease; is a syndrome; is a acne; is a septic arthritis; is a pyoderma gangrenosum
